Organism: Homo sapiens
Source: Harmonizome dataset GO Biological Process Annotations 2015
Set type: biological process

Genes (8):
TLR8, IRF3, TICAM1, TLR4, TLR3, TLR9, TLR7, TBK1

Gene set: regulation of interferon-beta biosynthetic process
Any process that modulates the frequency, rate or extent of the chemical reactions and pathways resulting in the formation of interferon-beta. (Gene Ontology, GO_0045357)
Link: http://amigo.geneontology.org/amigo/term/GO:0045357
